Organism: Danio rerio
Source: FishEnrichr library GO Biological Process 2018
Set type: genes annotated to a Gene Ontology biological process

Genes (53):
zbtb4, si:dkeyp-121d2, cry1a, zgc:77151, LOC103911751, bhlhe40, nab1b, si:rp71-45k5, zbtb14, smad2, nrf1, klf12a, si:ch211-212k18, cdkn1bb, sp2, nup35, unga, bhlhe41, foxa, lhx9, znf711, dmbx1a, blm, erf, sp4,
sox21a, cry1b, sp7, hopx, sp1, six3b, erg, smad9, smad5, klf12b, brwd3, six3a, mrgbp, jdp2a, smad1, sox21b, insm1a, six4a, sp9, eny2, si:dkey-210j14, gmeb1, nab1a, zbtb41, cdkn1ba,
satb1a, jdp2b, cbfb

Gene list: npas4a
